Organism: Homo sapiens
Source: Enrichr library Rummagene transcription factors
Set type: gene sets mined from supplementary tables of open-access papers
Resource: https://rummagene.com/

Genes (197):
DHRS9, EIF3J, GLTP, CDC6, AASS, CHD2, NPAS2, PNKD, FCGR1BP, BECN1, CYBC1, ADRB2, ANAPC1, ATP5IF1, RAPGEF6, TAGLN, UNC45A, MYL6, ATMIN, GPR137C, SH3PXD2B, CYP51A1, EGR2, SLFN12L, NME2,
MGRN1, LMAN1L, ACP2, COL10A1, SKI, ANKRD52, BATF3, HLTF, VPS35, SALL1, STK25, TMPO, ST6GAL1, METRNL, THRA, CNIH4, WDR18, GRIN3B, MRPL33, FNBP4, ZNF213, COQ5, FGL2, NCKAP1L, CAPRIN2,
AQP12A, ZC3H14, PCYOX1, TNFSF12, TBC1D23, PLPBP, MIGA2, PCBD1, MMP13, SENP2, CLIC6, PPRC1, CCDC85B, GABARAPL3, SOX6, PIP5KL1, CCNDBP1, ZHX1, QTRT1, SPON1, CDKN3, TMC8, IL17B, CPEB4, URAD,
SLFN12, RPE, AHNAK, JAGN1, RBM47, HMOX1, ITIH3, VASH2, NHLH1, GAPDH, RPEL1, HGF, NOL4L, B4GALT6, NME1-NME2, FRG1, PI4KA, AQP12B, GTF2B, SYNJ2BP, ADAMTSL5, CARMIL1, PHB1, SF3B2, MAP3K3,
TRIB3, ABTB2, CELF5, DRAM1, KCNK13, ARHGEF2, FBXL12, DEGS1, RTP2, SNRPD2, SLC26A6, CACYBP, SRSF3, ZNF672, ASH1L, KRAS, SMG8, DUOXA1, ALLC, TPSAB1, DRC10, SCN3B, RNF180, TMEM134, OR10H4,
NRG4, PPIP5K2, RDH11, PLD2, TGFBR1, RPS14, RHBDL1, MTRF1L, HAX1, ENKUR, EXOC6, YY1AP1, PDXP, MATN3, FABP9, TPSB2, OXCT1, SLC20A1, UBTD1, CLCNKB, TNFSF12-TNFSF13, AP2M1, WEE1, TXLNA, MDP1,
POLR3H, GABARAPL1, CD300LD, TCF25, GEMIN8, CASP6, OR10H3, CHURC1, EPM2AIP1, PTPN13, INPP1, BRF2, TRMT10A, CSGALNACT1, HS3ST2, TTC19, LECT2, IGF2BP2, DZIP1, MS4A7, CUEDC2, DMP1, IDS, TTL, TEX14,
NUF2, LYRM7, TMEM247, SERPINB7, SDR42E1, KIF1B, ZSCAN30, SLC38A2, CLCNKA, PRTN3, NKAPD1, OR9A4, GON4L, RAB42, NME2P1, CCDC122, TOMM20L, NAGS, XRCC5, FCGR1A, MPHOSPH10, DNMT1

Gene list: PMC9170563-12885 2022 9665 MOESM3 ESM.docx-0-Candidata Target Genes Of CEBPB 1 CEBPB
Study: PMC9170563
